Organism: Mus musculus
Source: Alliance of Genome Resources disease annotations
Evidence codes: IEA electronic annotation

Associated genes (5):
- Sdhd (succinate dehydrogenase complex, subunit D, integral membrane protein): implicated via orthology, IEA based on SDH4 (Sce), SDHD (Hsa)
- Sdhb (succinate dehydrogenase complex, subunit B, iron sulfur (Ip)): implicated via orthology, IEA based on SDHB (Hsa), SdhB (Dme)
- Sdhaf1 (succinate dehydrogenase complex assembly factor 1): implicated via orthology, IEA based on SDH6 (Sce), SDHAF1 (Hsa)
- Sdha (succinate dehydrogenase complex, subunit A, flavoprotein (Fp)): implicated via orthology, IEA based on SDH1 (Sce), SDHA (Hsa), SdhA (Dme)
- Sdhaf3 (succinate dehydrogenase complex assembly factor 3): implicated via orthology, IEA based on SDH7 (Sce)

Disease: mitochondrial complex II deficiency
A mitochondrial metabolism disease characterized by a highly variable phenotype. Some patients have multisystem involvement of the brain, heart, muscle, liver, and kidneys resulting in death in infancy, whereas others have only isolated cardiac or muscle involvement with onset in adulthood and normal cognition. It has material basis in homozygous or compound heterozygous mutation in the nuclear-encoded SDHA gene on chromosome 5p, the nuclear-encoded SDHAF1 gene on chromosome 19q, or the nuclear-encoded SDHD gene on chromosome 11q23.
Identifier: DOID:0060537
Synonyms: isolated mitochondrial respiratory chain complex II deficiency; isolated succinate-coenzyme Q reductase deficiency; isolated succinate-CoQ reductase deficiency; isolated succinate-ubiquinone reductase deficiency; succinate CoQ reductase deficiency
Parent terms: is a mitochondrial metabolism disease
